# mmu-miR-23a

Organism: Mus musculus
Source: miRecords validated targets

Validated targets (4):
- Lmnb1 (lamin B1): PMID 19259393
- Xiap (X-linked inhibitor of apoptosis): PMID 21709246
- Runx2 (runt related transcription factor 2): PMID 21628588
- Pou4f2 (POU domain, class 4, transcription factor 2): PMID 17490655
